ureteric bud
Mus musculus, Alliance of Genome Resources curated wild-type expression

Identifier: EMAPA:17209
Parent terms: part of urinary system
Child terms with annotated genes: ureteric tip (1096); ureteric stalk (7)
Aspect: anatomical structure
Further genes annotated only to more specific terms: 1050

Genes expressed here (84):
- Spint2 (serine protease inhibitor, Kunitz type 2): (TS18, RNA in situ) PMID:15339983
- Shh (sonic hedgehog signaling molecule): (TS19, RNA in situ) PMID:12399320
- Tgfbr1 (transforming growth factor, beta receptor I): (TS17, RNA in situ) PMID:21491542
- Smad9 (SMAD family member 9): (TS17, immunohistochemistry) PMID:21281623
- Wnt11 (WNT family member 11): (TS19, RNA in situ) PMID:8951078; (TS19, RNA in situ) PMID:12783789; 4 more
- Acvr2b (activin receptor IIB): (TS19, RNA in situ) PMID:12729564
- Cdh1 (cadherin 1): (TS19, immunohistochemistry) PMID:3902535; (TS17, RNA in situ) PMID:16216236
- Stx3 (syntaxin 3): (TS19, immunohistochemistry) PMID:10469351; (TS18, immunohistochemistry) PMID:10535319
- Emg1 (EMG1 N1-specific pseudouridine methyltransferase): (TS19, RNA in situ) PMID:20858271
- Cd2ap (CD2-associated protein): (TS18, immunohistochemistry) PMID:18177421
- Dkk1 (dickkopf WNT signaling pathway inhibitor 1): (TS17, RNA in situ) PMID:21491542
- Aldh1a3 (aldehyde dehydrogenase family 1, subfamily A3): (TS19, RNA in situ) PMID:29093497
- Cbln4 (cerebellin 4 precursor protein): (TS17, RNA in situ) PMID:21491542
- Emx2 (empty spiracles homeobox 2): (TS19, RNA in situ) PMID:9453363; (TS19, RNA in situ) PMID:9165114; 1 more
- Ccdc91 (coiled-coil domain containing 91): (TS17, RNA in situ) PMID:21491542
- Greb1 (gene regulated by estrogen in breast cancer protein): (TS17, RNA in situ) PMID:21491542
- Pax2 (paired box 2): (TS18, immunohistochemistry) PMID:17435047; (TS19, immunohistochemistry) PMID:17435047; 14 more
- Cd24a (CD24a antigen): (TS19, RNA in situ)
- Lama1 (laminin, alpha 1): (TS17, RNA in situ) PMID:21491542; (TS18, immunohistochemistry) PMID:10625553
- Sdc1 (syndecan 1): (TS19, immunohistochemistry) PMID:1644217
- Lin28b (lin-28 homolog B): (TS19, RNA in situ) PMID:25369991
- Gdf6 (growth differentiation factor 6): (TS19, RNA in situ) PMID:32737436
- Stxbp2 (syntaxin binding protein 2): (TS18, immunohistochemistry) PMID:10535319; (TS19, immunohistochemistry) PMID:10469351
- Plet1 (placenta expressed transcript 1): (TS18, RNA in situ) PMID:15339983
- Enpep (glutamyl aminopeptidase): (TS17, RNA in situ) PMID:21491542
- Pkhd1 (polycystic kidney and hepatic disease 1): (TS19, immunohistochemistry) PMID:14983006
- Mapk3 (mitogen-activated protein kinase 3): (TS18, western) PMID:11684667
- Hnf1b (HNF1 homeobox B): (TS19, RNA in situ) PMID:1685890; (TS18, knock-in reporter) PMID:10518496
- Gdnf (glial cell line derived neurotrophic factor): (TS18, RT-PCR) PMID:10322633
- Fn1 (fibronectin 1): (TS19, immunohistochemistry) PMID:3048972
- Smad1 (SMAD family member 1): (TS19, immunohistochemistry) PMID:15342483; (TS17, immunohistochemistry) PMID:21281623
- Fmn1 (formin 1): (TS19, RT-PCR) PMID:7517224
- Pcnt (pericentrin (kendrin)): (TS17, RNA in situ) PMID:21491542
- Cdkn2a (cyclin dependent kinase inhibitor 2A): (TS17, immunohistochemistry) PMID:35159350
- Mtap (methylthioadenosine phosphorylase): (TS17, RNA in situ) PMID:21491542
- Smad2 (SMAD family member 2): (TS19, immunohistochemistry) PMID:15342483
- Gdf11 (growth differentiation factor 11): (TS19, RNA in situ) PMID:12729564
- Lama5 (laminin, alpha 5): (TS18, immunohistochemistry) PMID:10625553
- Calb1 (calbindin 1): (TS19, immunohistochemistry) PMID:19713309; (TS19, immunohistochemistry) PMID:29596840
- Clp1 (CLP1, cleavage and polyadenylation factor I subunit): (TS17, RNA in situ) PMID:21491542
- Pepd (peptidase D): (TS17, RNA in situ) PMID:21491542
- Met (met proto-oncogene, receptor tyrosine kinase): (TS19, RNA in situ) PMID:7822413; (TS19, immunohistochemistry) PMID:7822413
- Gfra1 (glial cell line derived neurotrophic factor family receptor alpha 1): (TS17, RNA in situ) PMID:16216236; (TS19, knock-in reporter) PMID:23542432
- Col18a1 (collagen, type XVIII, alpha 1): (TS19, RT-PCR) PMID:36623578; (TS19, immunohistochemistry) PMID:11290296
- Rps6ka6 (ribosomal protein S6 kinase A6): (TS17, RNA in situ) PMID:21491542
- Cthrc1 (collagen triple helix repeat containing 1): (TS19, RNA in situ) PMID:25369991
- Ret (ret proto-oncogene): (TS19, knock-in reporter) PMID:31300484; (TS17, knock-in reporter) PMID:31300484; 19 more
- Eno1 (enolase 1, alpha non-neuron): (TS18, RNA in situ) PMID:15339983
- Krt8 (keratin 8): (TS19, immunohistochemistry) PMID:11683498; (TS19, immunohistochemistry) PMID:36623578
- Cldn6 (claudin 6): (TS18, RNA in situ) PMID:15339983
- Rhoa (ras homolog family member A): (TS17, RNA in situ) PMID:21491542
- Wnt4 (WNT family member 4): (TS19, RNA in situ) PMID:7990960
- Mapk1 (mitogen-activated protein kinase 1): (TS18, western) PMID:11684667
- Bmp7 (bone morphogenetic protein 7): (TS19, RNA in situ) PMID:16545622; (TS19, RNA in situ) PMID:8799147; 4 more
- Crlf1 (cytokine receptor-like factor 1): (TS19, RNA in situ) PMID:16545622
- Ctnnbip1 (catenin beta interacting protein 1): (TS19, immunohistochemistry) PMID:17803964
- Trp53 (transformation related protein 53): (TS19, RNA in situ) PMID:21420949
- Adamts5 (ADAM metallopeptidase with thrombospondin type 1 motif 5): (TS17, RNA in situ) PMID:21491542
- Mdk (midkine): (TS18, immunohistochemistry) PMID:19521555; (TS19, RNA in situ) PMID:1689730
- Pou3f3 (POU domain, class 3, transcription factor 3): (TS17, RNA in situ) PMID:21491542
- Bmp4 (bone morphogenetic protein 4): (TS19, RNA in situ) PMID:9056639
- Mfap3 (microfibrillar-associated protein 3): (TS17, RNA in situ) PMID:21491542
- Hmgn2 (high mobility group nucleosomal binding domain 2): (TS19, RNA in situ) PMID:11683498
- Hapln1 (hyaluronan and proteoglycan link protein 1): (TS19, RNA in situ) PMID:25369991
- Tmem100 (transmembrane protein 100): (TS17, RNA in situ) PMID:21491542
- Six2 (sine oculis-related homeobox 2): (TS18, RT-PCR) PMID:10322633
- Emid1 (EMI domain containing 1): (TS19, RNA in situ) PMID:10322635
- Gata3 (GATA binding protein 3): (TS17, knock-in reporter) PMID:27296697; (TS18, RNA in situ) PMID:15339983
- Mdm2 (MDM2 proto-oncogene): (TS19, RNA in situ) PMID:21420949
- Nrtn (neurturin): (TS18, RT-PCR) PMID:10322636
- Npnt (nephronectin): (TS19, immunohistochemistry) PMID:11470831
- Sim1 (single-minded family bHLH transcription factor 1): (TS19, RNA in situ) PMID:16545622
- Nfia (nuclear factor I/A): (TS19, RNA in situ) PMID:17530927
- Smad5 (SMAD family member 5): (TS17, immunohistochemistry) PMID:21281623
- Pkd1 (polycystin 1, transient receptor potential channel interacting): (TS19, immunohistochemistry) PMID:10770959
- Lamb1 (laminin B1): (TS17, RNA in situ) PMID:21491542
- Ptprz1 (protein tyrosine phosphatase receptor type Z, polypeptide 1): (TS19, RNA in situ) PMID:25369991
- Lhx1 (LIM homeobox protein 1): (TS18, knock-in reporter) PMID:16216236; (TS19, knock-in reporter) PMID:16216236; 5 more
- Pax8 (paired box 8): (TS17, RNA in situ) PMID:21491542
- Bicc1 (BicC family RNA binding protein 1): (TS19, immunohistochemistry) PMID:24594709
- Itgb1 (integrin beta 1 (fibronectin receptor beta)): (TS19, immunohistochemistry) PMID:9013328
- Ptbp3 (polypyrimidine tract binding protein 3): (TS17, RNA in situ) PMID:22260730
- Dact2 (dishevelled-binding antagonist of beta-catenin 2): (TS19, RNA in situ) PMID:20685821
- Sall4 (spalt like transcription factor 4): (TS19, immunohistochemistry) PMID:23825698
